Organism: Caenorhabditis elegans
Source: WormBase anatomy annotations

Genes expressed here (3):
- hlh-1 (Myoblast determination protein 1 homolog): WBPaper00001358; WBPaper00002044
- pha-1 (F-box domain-containing protein;FTH domain-containing protein): WBPaper00002047
- hcp-3 (Histone H3-like centromeric protein hcp-3): uncertain, WBPaper00005281

Structure: Capappp
Embryonic cell of pedigree Capappp.
Identifier: WBbt:0006333
Parent terms: is a body wall muscle cell from C lineage; is a embryonic cell; is a VML muscle
